RD
Homo sapiens, Harmonizome dataset CCLE Cell Line Gene Expression Profiles

Set type: cell line
Association: gene-cell line associations by differential expression of gene across cell lines
Measurement: gene expression by microarray

High expression (351):
ASB5, AGTR2, SLC38A4, TTN, CKM, UNC45B, CDON, TNNC2, MYH3, MYL1, PDLIM3, MEGF10, SMYD1, CASQ2, LMOD3, MUSK, KLHL41, CHRNA1, MSTN, PSMD1, COL19A1, MYOM1, SEPTIN2, SGCA, MARCHF7,
MYL11, COX6A2, DES, MYOG, HJV, CHRND, OLFML2B, TNNT2, NEB, TMEM237, JAM3, TRIP12, PRR32, XRCC5, LAMA2, MYOZ2, SLF2, COL3A1, DUSP13B, MAP2K1, STK25, C1orf105, NES, LOC440173, PRKG1,
RAPSN, VGLL2, MYOZ1, ACTA1, FNDC5, ATP2A1, STAC3, MYH7, TBC1D13, CACNA1S, MYH8, NCAM1, RBMS1, ACTC1, FASTKD2, PGF, NUCLEOLIN, CSRP3, ACTN2, EDNRA, SMPX, MYBPH, MYOD1, TLL2, FITM1,
SPATA6, SGO2, CDH15, MAP3K7CL, SIX2, SYNPO2L, CAV3, MLIP, SPATS2L, PSMD14, COL25A1, ARPP21, APOBEC2, EDN3, XIRP1, CCDC141, PITX3, LRRC17, SOX8, GIGYF2, SSB, HDLBP, TIMM22, RTN2, TNNI1,
CACNG1, LINC01963, EXTL2, CHRNB1, SNTG1, COL5A2, TRIL, LOC100506725, SAMD5, FARSB, CNOT9, VMO1, TTLL7, FRMPD1, ALPK3, LOC400548, SCRN1, REEP1, RGMB, ZNF556, SRL, SMARCD3, KLHL40, SCN5A, SEPTIN4,
SEMA6B, GAS1, DYSF, RYR1, ACTN3, ITGB1BP2, COL14A1, PALM2AKAP2, MYL4, NCOA1, CLCN5, HRC, SF3B1, C14orf39, HS6ST2, ALS2, IP6K3, TGFBR1, SIX4, NDN, SLC25A24, TPPP3, PAX7, PMS1, WDR75,
ZNF106, XIRP2, MYBPC1, PRDX6, BIN1, ZNF2, LMOD2, ARMCX5, FAM225A, TBX18, PKNOX2, HHATL, SIX1, GUCY1A2, RBM24, MEX3D, MAGEL2, PNMA8A, ASNSD1, RANBP2, CASS4, AK1, CDK6, SLC8A3, POGLUT3,
HEY1, TTLL11, TNNT3, HTR2B, OSGEPL1, DNAH8, NNAT, ENO3, SNHG14, ANGPTL1, FKBP7, PYGM, RNF212, CCDC8, KPNA6, SLN, SYPL2, GTF3C3, DMPK, PALMD, POPDC1, COPS8, EBF3, TXLNB, SMC2,
PHF14, FLNC, NIF3L1, LOC90784, POU4F1, PTH1R, FAM217B, FARP2, TAL2, PPFIA4, KCNJ6, VASH2, TNNT1, CSDE1, NKAIN4, IFT54, EIF4E2, CCAR2, ADGRA1, HSPB3, SYT6, MYH2, LOC151121, NPTX2, NCBP1,
MGC16142, TMEM131, TBC1D32, SCN7A, ANTXR1, ZNF474, NPY, LIMS1, CDC27, C10orf88, POPDC1-AS1, LDB3, CUL3, RGS17, RBFOX1, STYXL2, EGFLAM, HAT1, CCDC150, SLC26A4, LOC728084, SLC6A16, IGDCC4, C4orf54, SHD,
SPRY2, WDR12, GAGE1, VCL, SPOCK3, LOC100507616, PKIA, TTLL4, SEMA3A, ZC3H15, HYMAI, BCS1L, NGFR, TSHZ3, MSS51, MUM1, SEPTIN11, ATG4B, PVALB, PREPL, PSMB2, MACF1, ADAMTS5, MYO18B, TMEM88,
COL15A1, ZC2HC1A, SLC35G3, SRPK3, MAP4K4, RBBP4, SARAF, PPEF1, THBS3, CSMD1, METTL8, ABCA11P, ECPAS, MICU2, MYOM3, MRPL30, AK5, ZNF668, CWC22, DCAF17, ETV1, PCDHB2, SCT, CYP20A1, MYL6B,
TBCEL, C8orf34, TRIM55, TBX15, AGPS, PTPRD, LRRC39, KIF1B, ACVR1, SLC38A6, LOC440028, ZNF738, ARMCX5-GPRASP2, ZNF93, ZNF805, ZNF426, SLC8A1, DENND2B, KLHDC10, CHRNG, PBXIP1, IMMT, KHDRBS1, DSCR8, STK36,
IL17RD, TIA1, RNF20, PPIG, LRRC40, C18orf54, DHX57, KLHL29, CSRP2, RBM18, SPSB4, MEST, FOXN2, ANK2, CMYA5, ITGA7, CRMA, ZNF644, ZFP28, MAP4K3, TMEM178A, JSRP1, CAP2, NDUFB3, PRAC2,
ITGA4

Low expression (410):
ZNF747, USP22, MYCT1, GRM1, GSTA3, MIF4GD, MYO16, BAIAP2L2, HES5, MLH3, SPPL2A, FGB, ALG5, CMA1, FABP1, RAB9BP1, MYO1G, SCNN1G, SERPIND1, AKR1C4, C10orf62, DDC, LYPD5, PDGFRA, SETDB2,
RMND5B, PROC, VWA8, RBM46, POU3F1, RNLS, MMP28, LILRA2, LOC100127974, GRK6, H1-8, NIT2, CARD14, ZNF219, PATE2, ATOH1, CDH8, CRCT1, PSMG4, USP12, SIRPD, USP8, VGLL1, TEX11, NTSR1,
H3C2, PCYT2, PYHIN1, ZRANB2-AS1, RAI1, AQP7, KSR2, GALK2, LNX2, NFKBIE, ATPAF2, PCP2, LINC00319, THOC7, GHRL, FMO5, PIGB, DDX41, HKDC1, ADRB1, MYO3A, SEZ6, CHURC1, MROH2A, LTF,
SREBF1, CACNB4, CHMP2B, CCKBR, SOST, TP73, AFG2B, HS6ST3, BOLL, PRSS54, CHL1, LINC00304, APOL4, SGK2, MIP, EPHA6, LOC100506172, POU1F1, CCDC159, LIPJ, PITRM1, IFT27, ROM1, TAAR9, TAS2R9,
UCN3, TRIB3, SIGLEC16, CDX2, MAOB, STPG1, HID1, MS4A3, LCE1B, TBX20, ICE2, CPS1-IT1, MAX, SLC25A26, TMEM190, MZB1, TBX5, AVPR1A, EEF1E1, OR2F1, KLHL14, TDRD6, MTIF3, TMEM229B, RGS6,
CACNA1C, NOX5, FSHB, ADH1C, C16orf54, KRTAP1-1, OTX1, CWH43, LOC100506236, HR, FLNB, ARPP19, CACNG8, CTNNA2, UBL3, RERGL, SLC48A1, TSPYL6, SLC7A1, POLR1D, SMIM2-AS1, C12orf42, DLL4, MIEN1, ERMP1,
FGF17, GH2, TBC1D23, TMEM129, FAM184B, ALDH3B2, FARS2, PIK3CB, NKX6-1, NPC1L1, GFOD1, VWA5B1, FABP2, DSCAML1, ZFP64, NEURL3, CSTL1, MLC1, NKX2-1, LOC100130502, TNFRSF10C, APOBEC1, PLEKHG5, SSTR2, PRR14,
TTTY14, CDYL, SCARNA2, BEST1, ADCK5, CPB1, ZC2HC1C, TULP1, MS4A7, HIF3A, B4GALT7, SLC38A11, MST1L, NUDCD2, ATOSA, TSKS, TEX101, LOC100506675, NSD1, SLCO4C1, NSUN3, SLC6A2, OPRL1, APOH, PRAP1,
IGFALS, PRKG2, C6orf136, PICK1, MAB21L3, CRYL1, GMDS, PRG2, TNMD, CFAP65, FRK, ZNF503-AS1, GOLGA2P5, SOWAHA, SLC25A31, KCNK3, RSL24D1, INGX, ACBD4, LOC728743, SLTM, FCSK, IGBP1, TRIM4, TTC9B,
METTL25B, DENND4C, LTB, GUCY1A1, DOC2A, PPCS, CP, CCDC171, GKN1, HDDC3, PSMA8, VPREB3, IGKC, LMTK3, MYO1F, FSTL5, YDJC, ST6GAL2, BEND7, TMEM11, IQCF5, UNC13D, SMCR8, AK7, NATD1,
ST8SIA1, LYRM9, FAM110D, LINC00520, GRIA1, PHF11, ADCK1, A1CF, MYOZ3, LPO, TRPT1, IL18R1, GCNT4, RASSF7, ZDHHC24, P2RY8, KRT17, RHOJ, PAN3, CRYGN, NOS1, TEF, PANX2, LOC100652824, OR7C1,
TFG, LOC286178, GPR32, ZFYVE28, KIAA1755, MICB, UGT1A6, MIEF2, MUC4, ANTKMT, LOC151484, LMAN2, LOC100506351, PHF7, NDUFB10, LRRC4C, F11R, KCNA10, ZBTB7C-AS2, ANKRD30BL, GRIP2, CD200, CLIC5, SIX6, IVL,
SSR1, ZNF213, ALX3, GNAO1, DGCR5, PIGP, FYB1, NT5DC4, SMIM26, TLR4, KCNJ2-AS1, CD33, OOSP2, FOXN4, TPD52L3, KIAA0319, HCCAT5, RHCE, PLA2G7, TTTY15, CCDC33, GTF2A2, SLC25A1, SLC41A3, KLHDC4,
VSX1, IL36A, CDX4, METTL23, CD80, OXLD1, RYBP, WNT16, CAPN8, TKTL2, FUT8, TSHR, CADPS, ABHD14B, CLDN23, NRG4, HEPACAM2, MYLK-AS1, DMGDH, LGALS8, HCN4, ACSM5, PPP1R1C, MYH16, CCN4,
FER1L5, EGOT, LOC284395, PEMT, SEC14L3, PEX39, TOM1L2, CLDN9, WHAMM, SLITRK6, APEH, GPM6A, JADE2, DHRS7B, PPP2R5A, ASIC5, OSBP2, TFCP2, PLP1, GLOD5, HTN1, CACNG2, OR5I1, FAM181B, SYP,
MUC3A, FSIP2, RND1, PCDH11X, NIPAL3, RDM1, HAR1A, ACAP1, SLC28A2, ADAM30, CAPZA3, FBXL15, TP53AIP1, PPP1R26, CCDC185, PNOC, PI3, CDADC1, ASIC2, PCK2, GRM5, PIEZO2, NABP2, FIMP1, IRGM,
SESN2, MYCNOS, HRH2, COMTD1, CCL17, IFT70A, GAN, SHC3, RSPO4, BRD7P3
